Disease: Distal Myopathy 5
Species: Rattus norvegicus
Database: Rat Genome Database disease ontology annotations
Description: An autosomal recessive, slowly progressive muscle disorder characterized by adolescent onset of distal muscle weakness and atrophy predominantly affecting the lower limbs. (OMIM)
Identifier: DOID:9006602
Synonyms: ADSS1-RELATED CONDITION; MPD5
Parent terms: is a distal myopathy
Evidence codes: ISO sequence orthology

Genes annotated directly (1):
- Adss1 (adenylosuccinate synthase 1): ISO from OMIM; ISO from ClinVar PMID:25741868
